Disease: split hand-foot malformation 1 with sensorineural hearing loss
Species: Xenopus tropicalis
Database: Alliance of Genome Resources disease annotations
Description: A split-hand/foot malformation characterized by split-hand/foot malformation and sensorineural hearing impairment that has material basis in homozygous mutation in the DLX5 gene on chromosome 7q21.
Identifier: DOID:0090024
Synonyms: congenital deafness and split hands and feet; congenital deafness with split hands and feet; SHFM1D; split-hand/foot malformation 1 with sensorineural hearing loss, autosomal recessive
Parent terms: is a autosomal recessive disease; is a split hand-foot malformation; is a sensorineural hearing loss; is a Congenital Foot Deformities; is a Congenital Hand Deformities
Evidence codes: IEA electronic annotation

Associated genes (1):
- dlx5 (distal-less homeobox 5): implicated via orthology, IEA based on DLX5 (Hsa)
